protein sequestering activity
Xenopus tropicalis, Gene Ontology annotations

Binding to a protein to prevent it from interacting with other partners or to inhibit its localization to the area of the cell or complex where it is active.

Identifier: GO:0140311
Parent terms: is a molecular sequestering activity
Aspect: molecular function
Evidence codes: IBA biological aspect of ancestor; ISS sequence or structural similarity

Genes annotated directly (2):
- impact (impact RWD domain protein): enables, ISS
- ywhaz (tyrosine 3-monooxygenase/tryptophan 5-monooxygenase activation protein zeta): enables, ISS

Genes annotated directly: enables, IBA (6):
dzip1, frmd6, nfkbie, tmsb4x, bcl3, nfkbia
